ZNF195 (zinc finger protein 195)
Homo sapiens, ChEA3 tissue library, colon

Content: genes co-expressed with the factor in samples of this tissue

Co-expressed genes (300):
CCDC14, GEN1, GUF1, SRSF10, POLQ, CEP295, ADAT2, HELLS, TMEM161B, ZGRF1, ZNF207, DNAH14, ZNF594, ACACA, MRE11, SREK1, SLX4IP, TAS2R4, MTBP, THADA, TAS2R14, UCHL5, ANKRD36, ANKRD36B, RTKN2,
ARHGAP11B, C1GALT1P1, FSD1L, CCDC66, CNOT2, KNTC1, ANKRD36C, N4BP2L2, ATR, RANBP17, TAS2R20, BRCA2, ZNG1A, BRIP1, VTI1A, RBM26, VWDE, BRWD1, PAXBP1, GRIN2B, ADAM22, AP000866.1, SPICE1, SHPRH, UGGT2,
GPR22, FANCL, AC159540.14, AC005042.2, TAS2R31, RP11-673D15.8, TAS2R18P, FBXO22, CYP19A1, CPSF6, TAS2R50, VPS13A, RBM12B, TAS2R46, MMS22L, RP11-343C2.10, HMGA2, OR51B6, DLEU7, LRBA, IL1RAPL1, RP11-777B9.1, RPL23P4, ZNF326, ICE2,
ZNF84, ATAD5, ZBTB20, OR51K1P, MTAP, TSEN2, OR51I1, ADGRV1, TAS2R3, OR51A10P, OR52D1, HSPD1P11, TBC1D32, GLIPR1L1, OR51M1, SEPTIN14P12, SASS6, ERVFRD-3, KRR1, CRYZP1, AFG2A, ZCCHC4, RIF1, OR51Q1, OR51J1,
ANAPC4, AC013410.1, CTD-2566J3.2, OR51I2, RP11-1264N5.1, RTTN, TRNT1, OR13K1P, OR4F3, TAS2R30, NAA25, AC104389.31, PTPN4, NKTR, FSBP, ASB14, PHF20L1, TACR3, RP11-5N19.3, AP004290.1, ZNF519, OR7A19P, DLEU1, RP11-451F14.1, ANKRD18A,
AC005477.1, TBC1D19, ZNF780B, ZNG1E, WDR33, LSM8, MNS1, TSGA10, OR13H1, ABCC2, NDUFAF5, TUBB8P1, KRT8P4, CPAP, RP11-93M12.1, RP11-25J3.2, OR51B3P, AC009310.1, BLID, BTF3L4P4, SLC25A14P1, ZZZ3, CENPK, FAM185A, TAS2R43,
PARPBP, CEP152, GULP1, FIRRM, PMS1, INSYN2A, AC069063.2, PCNX4, RP11-578F21.1, RPL17P17, FAT1, OR2D3, IMMP2L, PIAS2, ZNF678, ZNF100, AC003989.4, RPGRIP1L, TRPM7, RP11-384B12.3, MBTD1, OR51B5, CLDN20, GPATCH2, INTS7,
RP4-814D15.1, PCNX2, G2E3, LRRC37A4P, RP11-175P13.3, PAWR, TAS2R19, MRRF, ANKRD26, MSH5, RP11-320P11.1, OR51B2, AC002543.2, SNX5, WDR27, MDN1, RP11-1023L17.1, CFAP44, SMG1P1, DMTF1, NECTIN3, RGS17, KCTD4, MTHFD2L, ALMS1,
ZNF587B, ILF2P1, MARK3P1, KCNMB2, DST, ARID2, ZNF121, RBM17P2, DHX15, ZRANB3, GDAP1, TAS2R63P, TUBGCP4, ZNF680, AC009022.1, MYSM1, RPL7AP23, DNAH6, AC002075.3, CCDC18, RPE65, VPS13B, MTRF1, MEGF11, POLHP1,
TAS2R13, COA1, ITPRID2, USP45, BDP1, TYW5, CEP83, GTPBP10, RBM15, PTCD3, STXBP4, ASPM, COL10A1, PHIP, DDX3P3, SUPT20H, CEP95, C1QL3, PAXIP1, GOLGA2P5, MTND5P26, KIF18A, AIMP1P2, NF1, EDRF1,
CCNYL2, THOC1, HNRNPRP1, KIF20B, ZNF695, RBM41, CEP290, ORC2, CSPP1, RP11-767L7.1, ARHGAP12, RP11-30L15.4, MPHOSPH9, CCT6A3P, PPIP5K2, TUT4, CENPC, ALG13, NIT2, RFC3, SUV39H2, U2SURP, RP11-288C17.1, SMG1P3, TRA2B,
ATG12, ESYT3, DEPDC1, HTR7, EMSY, ZNF738, SHTN1, RIMKLBP2, AC092881.1, E2F5, CEP57L1, CNOT7, DDX55, CCDC150, CCDC171, REV1, RP11-161H23.10, PIGFP2, LARS1, SCAI, RP11-124L9.2, VWA8, AC012513.4, MAGI1, CHML
